Compound: naphazoline
Species: Homo sapiens
Database: DrugCentral

Targets (4):
- ADRA2A (adrenoceptor alpha 2A): agonist; mechanism of action; pKi 7.68; gpcr
- ADRA2B (adrenoceptor alpha 2B): agonist; mechanism of action; pKi 6.39; gpcr
- ADRA2C (adrenoceptor alpha 2C): agonist; mechanism of action; pKi 6.39; gpcr
- NISCH (nischarin): pKi 6.92; membrane receptor
